GO term: negative regulation of cellular response to vascular endothelial growth factor stimulus
Species: Macaca mulatta
Database: Gene Ontology annotations
Description: Any process that stops, prevents or reduces the frequency, rate or extent of cellular response to vascular endothelial growth factor stimulus.
Identifier: GO:1902548
Synonyms: down regulation of cellular response to vascular endothelial growth factor; down regulation of cellular response to vascular endothelial growth factor stimulus; down regulation of cellular response to VEGF; down-regulation of cellular response to vascular endothelial growth factor; down-regulation of cellular response to vascular endothelial growth factor stimulus; down-regulation of cellular response to VEGF
Parent terms: is a negative regulation of cellular response to growth factor stimulus; is a regulation of cellular response to vascular endothelial growth factor stimulus
Regulates: negatively regulates cellular response to vascular endothelial growth factor stimulus
Child terms with annotated genes: negative regulation of vascular endothelial growth factor signaling pathway (8)
Aspect: biological process
Evidence codes: IEA electronic annotation

Genes annotated directly (2):
- ATP2B4 (ATPase plasma membrane Ca2+ transporting 4): involved in, IEA
- ADAMTS12 (ADAM metallopeptidase with thrombospondin type 1 motif 12): involved in, IEA

Further genes annotated to more specific terms (8):
HRG, SPRY2, EMILIN1, NR2F2, SEMA6A, ANGPT1, DAB2IP, PIK3CB
